# miR-140-3p.1 (seed CCACAGG)

Organism: Homo sapiens
Source: TargetScanHuman 8.0
Method: default predictions from seed matches in 3' UTRs; a lower score predicts stronger repression

Members: hsa-miR-140-3p.1 ACCACAGGGUAGAACCACGGAC

Cumulative weighted context++ score -0.4 or lower (76):
- ADGRG4 (adhesion G protein-coupled receptor G4)
- CNPY3 (canopy FGF signaling regulator 3)
- CRK (CRK proto-oncogene, adaptor protein)
- ADA (adenosine deaminase)
- CASC3 (CASC3 exon junction complex subunit)
- BACC1 (BPTF associated chromatin complex component 1)
- LFNG (LFNG O-fucosylpeptide 3-beta-N-acetylglucosaminyltransferase)
- FAM174B (family with sequence similarity 174 member B)
- POMT2 (protein O-mannosyltransferase 2)
- PAQR4 (progestin and adipoQ receptor family member 4)
- SERAC1 (serine active site containing 1)
- NHLH2 (nescient helix-loop-helix 2)
- ECE1 (endothelin converting enzyme 1)
- RAP1B (RAP1B, member of RAS oncogene family)
- DUSP2 (dual specificity phosphatase 2)
- LPAR2 (lysophosphatidic acid receptor 2)
- PELI2 (pellino E3 ubiquitin protein ligase family member 2)
- SNRNP27 (small nuclear ribonucleoprotein U4/U6.U5 subunit 27)
- BHLHE40 (basic helix-loop-helix family member e40)
- ELOVL1 (ELOVL fatty acid elongase 1)
- RAI14 (retinoic acid induced 14)
- RAB23 (RAB23, member RAS oncogene family)
- SLITRK1 (SLIT and NTRK like family member 1)
- CELF2 (CUGBP Elav-like family member 2)
- HNRNPK (heterogeneous nuclear ribonucleoprotein K)
- SLC30A3 (solute carrier family 30 member 3)
- TNFSF12 (TNF superfamily member 12)
- RALGPS2 (Ral GEF with PH domain and SH3 binding motif 2)
- RASSF1 (Ras association domain family member 1)
- LHFPL2 (LHFPL tetraspan subfamily member 2)
- PIK3CB (phosphatidylinositol-4,5-bisphosphate 3-kinase catalytic subunit beta)
- PRPF38A (pre-mRNA processing factor 38A)
- KIAA2013 (KIAA2013)
- SLC25A29 (solute carrier family 25 member 29)
- ADGRL2 (adhesion G protein-coupled receptor L2)
- SYNC (syncoilin, intermediate filament protein)
- PTPRJ (protein tyrosine phosphatase receptor type J)
- NR6A1 (nuclear receptor subfamily 6 group A member 1)
- CREBZF (CREB/ATF bZIP transcription factor)
- ABCA1 (ATP binding cassette subfamily A member 1)
- HELLS (helicase, lymphoid specific)
- PPFIA2 (PPFI scaffold protein A2)
- IRF2 (interferon regulatory factor 2)
- PET100 (PET100 cytochrome c oxidase chaperone)
- ANGEL1 (angel homolog 1)
- ARHGAP12 (Rho GTPase activating protein 12)
- POMGNT1 (protein O-linked mannose N-acetylglucosaminyltransferase 1 (beta 1,2-))
- TSPO2 (translocator protein 2)
- RTN2 (reticulon 2)
- ATP1B2 (ATPase Na+/K+ transporting subunit beta 2)
- ITGA10 (integrin subunit alpha 10)
- RTL8A (retrotransposon Gag like 8A)
- RNASEK-C17orf49 (RNASEK-C17orf49 readthrough)
- DNAJB4 (DnaJ heat shock protein family (Hsp40) member B4)
- TMEM229B (transmembrane protein 229B)
- FRMPD3 (FERM and PDZ domain containing 3)
- ITGA6 (integrin subunit alpha 6)
- MARCKSL1 (MARCKS like 1)
- AKAP13 (A-kinase anchoring protein 13)
- TMEM178B (transmembrane protein 178B)
- ASCC1 (activating signal cointegrator 1 complex subunit 1)
- TNFAIP1 (TNF alpha induced protein 1)
- ACTA1 (actin alpha 1, skeletal muscle)
- RIT2 (Ras like without CAAX 2)
- MICOS10-NBL1 (MICOS10-NBL1 readthrough)
- FBXO33 (F-box protein 33)
- RBM45 (RNA binding motif protein 45)
- FAM222B (family with sequence similarity 222 member B)
- TIGD3 (tigger transposable element derived 3)
- GAN (gigaxonin)
- NBL1 (NBL1, DAN family BMP antagonist)
- GRIA4 (glutamate ionotropic receptor AMPA type subunit 4)
- COLQ (collagen like tail subunit of asymmetric acetylcholinesterase)
- HSPH1 (heat shock protein family H (Hsp110) member 1)
- MTRNR2L5 (MT-RNR2 like 5 (pseudogene))
- CBL (Cbl proto-oncogene)

Score from -0.4 to -0.2 (206):
POGZ, PABPC1, PDPK1, HBP1, PLXNC1, SLC7A14, TUB, DAAM1, GRIA1, UBE2E2, WNT2B, RNF34, ATP9A, TRIM28, TAF4, ANKFY1, FBXO21, ANGEL2, CYLC1, ALG11, DYNLL2, CASD1, DAND5, ZNF618, SNCA,
TLL1, STK35, LTBP1, STIM2, RELT, KIF2A, WNT9A, GARRE1, VPS37C, NDST1, ATP2B1, WASF2, CELF1, PRSS46P, SLC29A2, PCDH10, DENND4C, ILKAP, NOVA1, TMEM94, RNF44, GK, DDX11, ADAMTS5, USP36,
KCNJ9, AC026703.1, HMGCS1, EMC8, HNRNPAB, SAMD12, ATXN7L3B, WDR82, ASB6, UBALD1, GRHL2, CRKL, ALDH1A3, EXOSC7, CYB561, OTUD7A, ADGRB2, DAB2, CERS6, KDM3A, UBE2L3, STARD4, LDLRAD4, MAP3K3, KIAA1549,
P4HA1, USP1, MAFG, FCGRT, ARHGAP18, HS3ST2, GLT8D1, EIF4EBP2, ZNF638, MANEA, CAP1, KCTD6, SVOP, KHDRBS2, ARID5B, ARRB1, ZBTB35, SEMA3A, ISCA2, HNRNPA2B1, PPP1R10, TEAD1, ADAM17, GXYLT1, PPP2R5E,
CLTC, MBD6, DYRK1A, ZC3H4, SLC46A1, RYBP, SRRM1, POTEM, ZFYVE26, FAM110D, NUCLEOLIN, COA5, SETD1A, SIRT1, DIP2B, AEN, EPC2, DDX19B, KCNK17, KPNA3, JAK1, SRPK1, PANK2, TTC39C, EZH1,
CEP170, TAF11, FHDC1, RTN4, USP32, SIN3B, MOB3B, RAB30, S1PR2, ADD3, CAPRIN2, SMUG1, FGF9, LIPA, OSBPL10, PTPRM, AIDA, KIF5A, DLX5, SHANK2, SLC17A9, AGFG2, GRM4, GRIK2, LRIG1,
NCAN, ATP2B4, CTSW, AMMECR1, DBP, LIF, LMTK2, GBA1, PRKD1, TRIM44, UNC45A, NPFFR2, RBM12, KIF1B, KDM2A, DNAJC5, COL4A1, MTPN, ABHD2, ABL1, SLITRK4, NAGA, GOLPH3L, PABPN1, SNAP25,
WNT9B, RCAN1, HNRNPDL, ACBD5, MACIR, SIX5, WDR55, TTBK1, EIF5A2, USP34, FGD5, MIA3, POTEG, GLYCTK, TMEM260, MMRN2, IL17RD, DCTN5, SSR3, TAX1BP3, CHST14, TNIK, ADAM10, LIMK2, PLEKHA2,
SHC1, MXI1, UQCR10, EDEM1, PLEKHM1, CUL2

Score weaker than -0.2, or not scored (383):
ABCA12, AC010327.2, ADGRL1, AGO1, AHCYL2, AK4, ALDH5A1, ANKRD12, ANKRD52, ANKS1B, AP2M1, AP4E1, APLP2, AQP10, ARHGAP5, ARIH1, ARIH2, ARNT2, ATF7IP, ATL3, ATXN7L3, B4GALT4, BAG1, BAHD1, BAP1,
BCL2L2-PABPN1, BRPF3, BSN, BTBD7, C17orf75, C1GALT1, CABLES1, CABP7, CACNA1E, CADM2, CAMK2G, CAMKK1, CAMKV, CBARP, CCDC144A, CCDC74A, CCDC97, CCER1, CCNT1, CCS, CDH8, CDKN2AIP, CHD8, CHIC1, CIC,
CISD1, CISD3, CLEC16A, CLMN, CLOCK, COL23A1, COL7A1, CPEB2, CPSF6, CSE1L, CSNK2B-LY6G5B-1181, CTBP2, CTDSPL2, CTNNBL1, CXCR4, CXCR5, CYLD, DACH1, DAZ4, DBNL, DCP2, DCUN1D1, DDA1, DDI2, DDN,
DDX27, DDX42, DDX5, DEF6, DEPDC5, DESI1, DLGAP3, DNAAF19, DNAJB1, DNM1L, DONSON, DRP2, E2F3, EHD4, ELAVL3, ELK4, ELL, ELMO1, ELOVL5, EMSY, ENAH, EPC1, EYA4, FAM199X, FAM53B,
FAM78B, FBXO42, FBXO44, FBXW11, FGF13, FMNL3, FN1, FPGS, FRS2, FUBP3, FURIN, FZD2, G3BP2, GABRB1, GABRB2, GADD45G, GATA6, GHR, GINS2, GREB1L, GRID2, GRIN3A, GRM2, GRN, GSK3B,
GSTM3, HAP1, HCFC1, HGF, HHIP, HIC1, HIF1A, HMG20A, HMGB3, HMGCR, HNRNPA0, HNRNPA1, HNRNPUL2, HOOK1, HOXA11, HP1BP3, HSF2, HSPD1, IKZF3, IL17RE, IL6ST, ILRUN, ING1, IPO7, IPPK,
IRF6, IRGQ, ITSN1, KANSL1, KAT7, KCNC3, KCNC4, KCNK10, KCTD15, KCTD16, KDM7A, KIAA1549L, KIF5B, KLF2, LAMC3, LARP1, LINC02898, LONRF3, LRP6, LRRC59, LRRFIP1, MAP2K6, MAPK8, MATR3, MBNL3,
MEF2C, MEIS2, MET, MFAP2, MGAT1, MGAT3, MIDEAS, MLLT3, MOBP, MRC2, MRPL48, MRPS23, MSH5, MTSS1, MYO5B, MYPN, MYT1L, NAALADL1, NAV3, NCKAP1, NCOA5, NCOA7, NDST2, NDST3, NEMP1,
NF1, NFIB, NID1, NME1, NOL4, NPR3, NR2C2, NR4A3, NRIP3, NSL1, NTN4, NUDT18, PABPC3, PACSIN1, PAM, PAQR7, PAX2, PAX7, PDE3A, PEAK1, PEG10, PGBD5, PHF8, PHLPP2, PI4K2A,
PI4KB, PIK3CA, PIK3R1, PIP4K2A, PIP4P1, PKP1, PLEKHA8, PLEKHG3, PLEKHM2, PLXNA4, POLR2F, POU3F3, PPARGC1B, PRKAB2, PRKCB, PRKCE, PTCH1, PTCHD1, PTGFR, QTMAN, RAB11B, RAB21, RAB5B, RAD51D, RBM15B,
RBM33, RC3H1, RCHY1, RERE, REV3L, RFX5, RFX7, RFXAP, RGMB, RHOC, RNF20, RNF40, RSBN1, RSPH9, RUBCNL, RUFY4, RUSC1, SACK1D, SAMD8, SATB1, SATB2, SBK1, SCN1A, SCN3A, SCRG1,
SCYL3, SDHC, SDHD, SEC23IP, SEC61A1, SELENOI, SEPHS1, SFT2D2, SH3BGRL3, SHANK3, SIPA1L3, SIRPA, SLC23A2, SLC35F6, SLC36A4, SLC7A6, SLC8A1, SMAP1, SMG1, SNX19, SNX21, SNX22, SOCS5, SORT1, SOX12,
SPINDOC, SPOUT1, SPRED1, SRCIN1, SS18, SSH1, STARD3NL, STK4, STXBP4, SUGP1, SUSD6, SYN1, SYVN1, SZT2, TACC1, TAF1D, TARDBP, TCF4, TENM1, TENM2, TENT5C, TGFBR3, THAP1, THPO, TLE4,
TMED7, TMED8, TMEM11, TMEM120B, TMEM127, TMEM184B, TMEM208, TNRC6A, TPK1, TPRG1, TRAF6, TRMO, TRMT10B, TRPS1, TSPYL1, TSPYL5, TSPYL6, TTC9, TYRO3, UBP1, UBR2, UBTF, UCK2, UNC5C, USP15,
USP9X, VCPIP1, VEGFA, VGLL2, VKORC1L1, VPS13D, VSX2, VTI1B, WDFY2, WDR91, WEE1, XPNPEP2, YWHAE, YWHAZ, YY1, ZBTB20, ZC3H6, ZDHHC18, ZFAT, ZFHX4, ZFP36L2, ZHX3, ZMAT3, ZNF207, ZNF292,
ZNF423, ZNF445, ZNF646, ZNF704, ZNF706, ZNF839, ZNRF3, ZRANB1
